Organism: Homo sapiens
Source: Harmonizome dataset InterPro Predicted Protein Domain Annotations
Set type: protein domain
Association: protein-protein domain associations by sequence similarity to domain signatures
Measurement: association by computational motif search

Genes (7):
SKIDA1, SKOR1, SKI, DACH1, DACH2, SKOR2, SKIL

Gene set: Transforming protein Ski
Link: https://www.ebi.ac.uk/interpro/entry/IPR003380
